# adult nervous system

Organism: Drosophila melanogaster
Source: FlyEnrichr library Anatomy GeneRIF Predicted zscore
Set type: genes predicted for the term from their co-expression with genes already linked to it

Genes (11):
noc, Eph, numb, Sema1a, Inx2, emc, AGO1, Rbfox1, ed, dlg1, bi
